GO term: neutrophil-mediated killing of gram-negative bacterium
Species: Macaca mulatta
Database: Gene Ontology annotations
Description: The directed killing of a gram-negative bacterium by a neutrophil.
Identifier: GO:0070945
Synonyms: neutrophil mediated killing of gram-negative bacterium
Parent terms: is a neutrophil-mediated killing of bacterium; part of defense response to Gram-negative bacterium
Aspect: biological process
Evidence codes: IBA biological aspect of ancestor; IEA electronic annotation

Genes annotated directly (4):
- DAO (D-amino acid oxidase): involved in, IEA
- F2 (coagulation factor II, thrombin): involved in, IEA
- ELANE (elastase, neutrophil expressed): involved in, IEA
- TREM1 (triggering receptor expressed on myeloid cells 1): involved in, IBA
